positive regulation of innate immune response
Rattus norvegicus, Gene Ontology annotations

Any process that activates or increases the frequency, rate or extent of the innate immune response, the organism's first line of defense against infection.

Identifier: GO:0045089
Synonyms: up regulation of innate immune response; up-regulation of innate immune response; upregulation of innate immune response
Parent terms: is a positive regulation of response to biotic stimulus; is a positive regulation of defense response; is a positive regulation of response to external stimulus; is a regulation of innate immune response; is a positive regulation of immune response
Regulates: positively regulates innate immune response
Child terms with annotated genes: activation of innate immune response (170); positive regulation of natural killer cell mediated immunity (43); positive regulation of complement activation, alternative pathway (2); positive regulation of respiratory burst involved in inflammatory response (2); positive regulation of response to type II interferon (6); positive regulation of type I interferon-mediated signaling pathway (21); positive regulation of pattern recognition receptor signaling pathway (106); positive regulation of antifungal innate immune response (3)
Aspect: biological process
Evidence codes: IBA biological aspect of ancestor; IEA electronic annotation; ISO sequence orthology; ISS sequence or structural similarity

Genes annotated directly (12):
- Akirin2 (akirin 2): involved in, ISS; IBA; ISO
- Card9 (caspase recruitment domain family, member 9): acts upstream of or within, ISO
- Ereg (epiregulin): involved in, ISS; IEA; ISO
- Fadd (Fas associated via death domain): involved in, IBA
- Irf7 (interferon regulatory factor 7): involved in, IEA
- Lgals9 (galectin 9): involved in, IEA
- Mmp2 (matrix metallopeptidase 2): acts upstream of or within, ISO
- Nod2 (nucleotide-binding oligomerization domain containing 2): acts upstream of or within, ISO | involved in, ISO
- Plscr1 (phospholipid scramblase 1): involved in, ISS; IBA; ISO
- Plscr1l1 (phospholipid scramblase 1 like 1): involved in, IBA
- Polr3c (RNA polymerase III subunit C): involved in, ISS; IEA; ISO
- Slc15a4 (solute carrier family 15 member 4): involved in, ISS; ISO

Genes annotated directly: involved in, IEA; ISO (9):
Rnf185, Riok3, Polr3f, Tasl, Polr3d, Gbp5, Cpt1a, Ifi35, Nmi

Genes annotated directly: involved in, ISO (19):
Tlr8 Polr3b Kat5 Hmgb1 Hmgb2 Adam8 Fpr2 Hmgb2l1 Lgals5 Mif Hmgb2l2 Srebf1 Dhx9 Havcr2 Tirap Ralb Zdhhc4 Trim56 Polr3g

Further genes annotated to more specific terms (299):
RT1-M3-1 Pla2g5 Sfpq Myo1f Hsp90b1 Tnf Hdac6 Pqbp1 Stmp1 Fosl1 Stat5b Masp2 C3 Otulin Ticam1 Hexim1 Hspa1a Ankrd17 Nek7 Ube2k Fcna Becn1 Mbl2 Irf3 Rnf220
Gbp1 Letmd1 Irak2 Hsp90aa1 Lyn Clec4e Cmtm7 Epg5 Lacc1 Nono Pik3c3 Traf6 Lrch4 Btk Wnt5a Hspd1 Trim62 Klrd1 Adcy7 Fcnb Ltf Usp17la Tlr10 Kat2a Peli3
Pum2 Lrrc19 Mfhas1 Lats2 Rasgrp1 Tomm70 Tlr3 Klre1 Trim10 Mmp12 Plcg2 Egfr Ikbke Ptpn22 Raet1l Il12b Brcc3 Cyba Irf1 Rsad2 Sting1 Clnk Tifa Cgas Znfx1
Cd274 Slc19a1 Klrc2 Dhx58 Xiap Chuk Hpx Tlr5 Ninj1 Ccdc92 Irgm Trim41 Inava Rig1 Mapkapk3 Trim5 Lag3 Ap1g1 Atat1 Tnip1 Nlrp1b Dpp4 Rps19 Znrf1 Nfkbiz
Zdhhc5 Bcl10 Klri1 Nlrc5 LOC148001820 Nr1h3 Zdhhc3 Ecsit Klrh1 Tnip2 Brcc3dc Tab1 Nlrp1a Cd300lf Raet1ll1 Naglu Ly96 Rnf34 Wdfy1 Cadm1 Sin3a Casp6 Trim15 Rnf144a LOC134486712
Ccdc134 Nfkbia Cd36l1 Mul1 Ddx60 Mark4 Ripk2 Rhot1 Vav1 Nlrp6 Phb2 Tlr6 Treml4 Ddx41 Cd14 Clec7a Rbm14 Traf3 Clpb Nod1 Scimp C1qtnf4 Txk Lsm14a Zc3hav1
Irak1 P2rx7 Cd226 Ipo5 Casp1 Trim6 Peli1 Gnas Pja2 Washc4 Raet1d Trim69 Nlrp10 Rab11fip2 Myd88 Nagk Tnip3 Matr3 Nectin2 Clec4a Gbp2 Trim3 Mapkapk2 Tlr7 Rftn1
Oas1a Rnf135 Rnf170 Nlrc4 RT1-A2 Oasl Bid Klrc1 Slc15a3 Zcchc3 Gkn2 Traf2 Cfp Pycard Gdi1 Usp17l8 Tmem126a Mir21 Kcnk6 Usp50 Med1 Prkce Tril Rtn4 Usp27x
Rela Oas3 Tlr1 Aim2 Il18rap Cd36 Lrrfip2 Marchf5 Ifih1 Ywhae Syk Pik3ap1 Xrcc6 Rnf39 Tifab Lats1 F2rl1 Zdhhc1 Usp15 Ap3b1 Mnda Parp9 Slamf6 Stat5a Unc93b1
Tyrobp Sh2d1b2 Irak4 Il12a Dhx35 Usp17la2 Herc6 Hspa1b Masp1 Rps6ka3 LOC102556096 Irf5 Pvr Pum1 Alpk1 LOC120098769 Pspc1 Kcnj8 Rbm47 Prkdc RT1-CE5 Rasgrp4 Ddx3x Mapk8 Trim25
Pikfyve Tlr4 Nr1h4 Cd86 Gbp7 Ly49s3 Tlr2 Zbp1 Casp4 Xrcc5 Zdhhc9 Phb1 Ticam2 Gimap5 Or6a2 Msr1 Usp17lh Ppp2ca Sh2d1a Tlr11 Matr3-ps2 Lbp Map3k7 Crtam Lamp1
Armh3 S100a14 Prkd1 Gbp4 Traf3ip3 Ncr3 Il21 Ffar2 Slc46a2 Dhx33 Ifi214 Nlrp3 Tlr9 Spi1 Mavs Usp29 Casr Tbk1 Klri2 Elp6 Klrk1 Cd160 Irf2 Reg3g
